Organism: Gallus gallus
Source: Gene Ontology annotations
Aspect: biological process
Evidence codes: IBA biological aspect of ancestor; IEA electronic annotation

Genes annotated directly (1):
- GRAMD4 (GRAM domain containing 4): involved in, IBA; IEA

Genes annotated directly: involved in, IEA (4):
- PLD3 (phospholipase D family member 3)
- PLD4 (phospholipase D family member 4)
- PPT1 (palmitoyl-protein thioesterase 1)
- PTPRS (protein tyrosine phosphatase, receptor type S)

GO term: negative regulation of toll-like receptor 9 signaling pathway
Any process that stops, prevents, or reduces the frequency, rate, or extent of toll-like receptor 9 signaling pathway.
Identifier: GO:0034164
Synonyms: negative regulation of TLR9 signaling pathway; negative regulation of toll-like receptor 9 signalling pathway
Parent terms: is a regulation of toll-like receptor 9 signaling pathway; is a negative regulation of cytoplasmic pattern recognition receptor signaling pathway
Regulates: negatively regulates toll-like receptor 9 signaling pathway
